Organism: Canis lupus familiaris
Source: Gene Ontology annotations
Aspect: biological process
Evidence codes: IEA electronic annotation

Genes annotated directly (2):
- EMILIN1 (elastin microfibril interfacer 1): involved in, IEA
- IL6 (interleukin 6): involved in, IEA

GO term: negative regulation of collagen biosynthetic process
Any process that stops, prevents, or reduces the frequency, rate or extent of the chemical reactions and pathways resulting in the formation of collagen, any of a group of fibrous proteins of very high tensile strength that form the main component of connective tissue in animals.
Identifier: GO:0032966
Synonyms: negative regulation of collagen anabolism; negative regulation of collagen biosynthesis; negative regulation of collagen formation; negative regulation of collagen synthesis
Parent terms: is a negative regulation of biosynthetic process; is a negative regulation of collagen metabolic process; is a regulation of collagen biosynthetic process
Regulates: negatively regulates collagen biosynthetic process
